# ABalapappaa

Organism: Caenorhabditis elegans
Source: Alliance of Genome Resources curated wild-type expression

embryonic cell

Genes expressed here (2):
- egl-18 (Putative transcription factor egl-18): (Nematoda Life Stage, in situ reporter) PMID:11532911
- elt-6 (Transcription factor elt-6): (Nematoda Life Stage, in situ reporter) PMID:11532911

Identifier: WBbt:0006542
Parent terms: is a embryonic cell
